Organism: Rattus norvegicus
Source: miEAA, miRWalk GO mature

microRNAs (1):
rno-miR-21-5p

microRNA set: GO0005085 guanyl nucleotide exchange factor activity
